Organism: Homo sapiens
Source: DisGeNET, all sources
Class: Cell or Molecular Dysfunction

Score 0.3 or more (5):
BCL2, EGF, GATA3, IL13, RAG2

Score 0.1 to 0.3 (2):
PDX1, KCNQ1

Score below 0.1, mostly text-mined (45):
- CDX2 (caudal type homeobox 2)
- EGFR (epidermal growth factor receptor)
- CDH1 (cadherin 1)
- CLDN4 (claudin 4)
- CLDN3 (claudin 3)
- ESR2 (estrogen receptor 2)
- GAST (gastrin)
- IL10 (interleukin 10)
- MUC2 (mucin 2, oligomeric mucus/gel-forming)
- PTGS2 (prostaglandin-endoperoxide synthase 2)
- FAS (Fas cell surface death receptor)
- FASLG (Fas ligand)
- BCL6 (BCL6 transcription repressor)
- CASP3 (caspase 3)
- CD1A (CD1a molecule)
- CDKN2A (cyclin dependent kinase inhibitor 2A)
- CDX1 (caudal type homeobox 1)
- CLCA1 (chloride channel accessory 1)
- CLDN7 (claudin 7)
- CTNNB1 (catenin beta 1)
- CYP2E1 (cytochrome P450 family 2 subfamily E member 1)
- ESR1 (estrogen receptor 1)
- GSTM1 (glutathione S-transferase mu 1)
- GSTT1 (glutathione S-transferase theta 1)
- GUCY2C (guanylate cyclase 2C)
- HSPB1 (heat shock protein family B (small) member 1)
- KRAS (KRas proto-oncogene, GTPase)
- KRT7 (keratin 7)
- MET (MET proto-oncogene, receptor tyrosine kinase)
- MKI67 (marker of proliferation Ki-67)
- MMP9 (matrix metallopeptidase 9)
- PGR (progesterone receptor)
- SHH (sonic hedgehog signaling molecule)
- SLPI (secretory leukocyte peptidase inhibitor)
- SMARCA2 (SWI/SNF related BAF chromatin remodeling complex subunit ATPase 2)
- SOX2 (SRY-box transcription factor 2)
- SPRR1B (small proline rich protein 1B)
- CLDN5 (claudin 5)
- TP53 (tumor protein p53)
- VEGFA (vascular endothelial growth factor A)
- CLDN2 (claudin 2)
- GDF15 (growth differentiation factor 15)
- VILL (villin like)
- ACSL5 (acyl-CoA synthetase long chain family member 5)
- KRT20 (keratin 20)

Disease: Metaplasia
UMLS: C0025568
